ASPM
Homo sapiens, miEAA, miRTarBase mature

microRNAs (6):
hsa-let-7a-5p, hsa-miR-192-5p, hsa-miR-193b-3p, hsa-miR-215-5p, hsa-miR-218-5p, hsa-miR-26b-5p
